Organism: Homo sapiens
Source: DSigDB
Evidence: PubChem bioassay activity

Targets (22):
- ALPG (alkaline phosphatase, germ cell): IC50_Mean 67.2 uM
- ALPI (alkaline phosphatase, intestinal): IC50_Mean 66.3 uM
- ALPL (alkaline phosphatase, biomineralization associated): IC50_Mean 52.9 uM
- ATAD5 (ATPase family AAA domain containing 5): Potency 14.575 uM
- BAZ2B (bromodomain adjacent to zinc finger domain 2B): Potency 56.2341 uM
- CBFB (core-binding factor subunit beta)
- DRD1 (dopamine receptor D1)
- GAA (alpha glucosidase): Potency 22.3872 uM
- GFER (growth factor, augmenter of liver regeneration)
- GLS (glutaminase): Potency 8.9125 uM
- GSK3A (glycogen synthase kinase 3 alpha): AC50_uM 10.51 uM
- IDE (insulin degrading enzyme)
- KLK7 (kallikrein related peptidase 7)
- MAPT (microtubule associated protein tau): Potency 14.1254 uM
- MCL1 (MCL1 apoptosis regulator, BCL2 family member): IC50 1.53463 uM
- POLH (DNA polymerase eta): Potency 19.9526 uM; Potency 33.8078 uM
- POLI (DNA polymerase iota): Potency 23.7781 uM
- POLK (DNA polymerase kappa): Potency 28.1838 uM
- PSMD14 (proteasome 26S subunit, non-ATPase 14): IC50 23.8 uM
- RACGAP1 (Rac GTPase activating protein 1): IC50 20.56 uM
- RUNX1 (RUNX family transcription factor 1)
- STK33 (serine/threonine kinase 33): EC50_uM 9.63 uM

Compound: Sulfuretin
